# TBX21 (T-box transcription factor 21)

Organism: Homo sapiens
Source: ChEA3, Enrichr query co-occurrence library
Content: the 300 genes that most often appear with the factor in gene lists submitted for enrichment analysis

Co-occurring genes (299):
CCL5, IL2RB, CXCL10, EOMES, NKG7, PRF1, IRF8, GZMA, GZMB, IFNG, CD2, IRF1, STAT4, CD8A, CCL4, FASLG, SLAMF7, CCR7, STAT1, EGR1, CTSW, CST7, GFI1, CCR5, RUNX3,
BHLHE40, TNF, KLRD1, LCK, IRF4, CXCR3, GATA3, ZAP70, PRDM1, EGR2, FOS, AURKB, SOCS3, ICAM1, CD3D, CXCR6, IL18RAP, GZMK, ITGAL, CXCR4, GBP5, DUSP2, CD69, IRF7, CD274,
ATF3, IL7R, CD3G, CD3E, IKZF3, CIITA, PLPPR3, ITK, IL1B, SOCS1, CD96, LTB, CD247, ITGB2, GBP4, CD7, LAG3, PLEK, BATF, RGS1, CD74, TNFRSF1B, IL10RA, LEF1, IFIT3,
SH2D2A, SELL, DUSP5, GBP2, CD6, TINAGL1, IL12RB1, ISG20, ETS1, ICOS, GPR171, HOOK2, TCF7, ITGB7, RGS18, CCR2, PSMB9, ZBP1, CRTAM, TNFRSF9, NCOA3, TRAF1, PDCD1, LGALS13, CX3CR1,
IL21R, CCL2, ITGAX, CCL3, CD28, SLAMF1, OASL, BCL6, CD83, MYO1F, PTPRC, XCL1, NR4A2, CD38, CD27, IL2RA, HECA, ITGAM, DDIT4, CD5, IFITM1, RORA, TNFSF14, TNFSF10, CCND2,
DLEC1, MMP25, TENT5C, SH2D1A, CTLA4, BCL3, C3, CD48, GZMH, KLRG1, ID2, PTPN22, S100A8, FGR, SEC14L2, CEBPB, IFI44, CXCL9, IL2RG, RSAD2, JUN, CD40, CD14, IL12RB2, CD86,
NFATC2, TNFAIP3, FGL2, OAS2, IL18R1, PAX5, BCL11B, CDKN1A, TGFBR3, DUSP4, SELPLG, PTGS2, FCER1G, SAMD3, PYHIN1, DUSP6, SLAMF6, KLF4, C1QA, CD8B, IKZF1, TIGIT, HOPX, DEAF1, TLR2,
CTSS, S1PR5, FOSB, KLRB1, PLAUR, CALHM6, EPSTI1, SMIM29, IL6, CD52, GNLY, C1QB, NLRC5, CD226, BATF3, LCP2, ADRB2, LTA, GADD45B, MAF, IFIT2, CD244, SPI1, MAFB, MMP9,
GPR183, NR4A3, MYO1G, PTGER4, RGS16, RASGRP1, ADAM8, PRKCB, HCK, LY9, PRKCH, EGR3, POU2F2, ISG15, BIRC3, SKAP1, CD79A, IER3, CD160, IDO1, KLF2, ADM, KLRK1, CCR1, MX1,
PPP1R16B, MYC, ITGA4, CCR6, NR4A1, S100A9, MS4A2, RAC2, CD40LG, TNFAIP2, LGALS3, HIC1, GZMM, JUNB, TXK, LRIG1, TBC1D10C, HHAT, CSF1, ALOX5AP, HAVCR2, HOOK3, PTPRCAP, VSIG2, GIMAP4,
GIMAP7, IFIT1, ARHGAP9, S100A4, POU2AF1, UBE2L6, LAX1, CXCL2, STAT5A, CISH, CXXC1, SEMA7A, SLC15A3, MRTFA, HOOK1, IL10, NFIL3, SLA2, CD4, KLRC1, FYB1, IL32, AIM2, IL1R2, NLRP3,
CD79B, CPA4, MATK, OAS3, PPARG, PXDN, SPNS1, TNFSF13B, GPR65, VCAM1, FOSL2, JCHAIN, CLEC7A, CORO1A, MAP4K1, CMPK2, F2R, ITGB3, RGS2, SGK1, SPOCK2, PMAIP1, TGM2, LGALS1
